Organism: Homo sapiens
Source: Enrichr library PFOCR Pathways 2023
Set type: genes read from a pathway figure of a published paper
Resource: https://pfocr.wikipathways.org/

Genes (12):
AR, CDH1, CDH2, CLU, EGFR, ERG, EZH2, FGFR2, GAS6, IL6, PTEN, STAT3

Set: PMC4230790 F3
Study: PMC4230790
